Organism: Xenopus laevis
Source: Alliance of Genome Resources disease annotations
Evidence codes: IEA electronic annotation

Associated genes (116):
- tbp.L (TATA-box binding protein L homeolog): marker via orthology, IEA based on TBP (Hsa)
- ncor1.L (nuclear receptor corepressor 1 L homeolog): marker via orthology, IEA based on NCOR1 (Hsa)
- grin2b.L (glutamate receptor, ionotropic, N-methyl D-aspartate 2B L homeolog): implicated via orthology, IEA based on GRIN2B (Hsa)
- ppargc1a.S (PPARG coactivator 1 alpha S homeolog): marker via orthology, IEA based on PPARGC1A (Hsa) | implicated via orthology, IEA based on PPARGC1A (Hsa)
- tfam.L (transcription factor A, mitochondrial L homeolog): implicated via orthology, IEA based on TFAM (Hsa)
- ngfr.L (nerve growth factor receptor L homeolog): marker via orthology, IEA based on NGFR (Hsa)
- timp2.L (TIMP metallopeptidase inhibitor 2 L homeolog): marker via orthology, IEA based on TIMP2 (Hsa)
- prkaa1.L (protein kinase, AMP-activated, alpha 1 catalytic subunit L homeolog): implicated via orthology, IEA based on PRKAA1 (Hsa)
- bchel.S: marker via orthology, IEA based on BCHE (Hsa)
- ngfr.S (nerve growth factor receptor S homeolog): marker via orthology, IEA based on NGFR (Hsa)
- hnmt.L (histamine N-methyltransferase L homeolog): marker via orthology, IEA based on HNMT (Hsa)
- setdb1.L (SET domain bifurcated 1 L homeolog): marker via orthology, IEA based on SETDB1 (Hsa)
- nrf1.S (nuclear respiratory factor 1 S homeolog): implicated via orthology, IEA based on NRF1 (Hsa)
- sin3a.S (SIN3 transcription regulator family member A S homeolog): marker via orthology, IEA based on SIN3A (Hsa)
- elk1.S (ELK1, member of ETS oncogene family S homeolog): marker via orthology, IEA based on ELK1 (Hsa)
- git1.S (G protein-coupled receptor kinase interacting ArfGAP 1 S homeolog): marker via orthology, IEA based on GIT1 (Hsa)
- slc18a3.S (solute carrier family 18 (vesicular acetylcholine transporter), member 3 S homeolog): marker via orthology, IEA based on SLC18A3 (Hsa)
- ppp1r9a.S (protein phosphatase 1 regulatory subunit 9A S homeolog): marker via orthology, IEA based on PPP1R9A (Hsa)
- map2.S (microtubule associated protein 2 S homeolog): marker via orthology, IEA based on MAP2 (Hsa)
- f2.L (coagulation factor II, thrombin L homeolog): marker via orthology, IEA based on F2 (Hsa)
- syne3.S (spectrin repeat containing, nuclear envelope family member 3 S homeolog): marker via orthology, IEA based on SYNE3 (Hsa)
- igf1.S (insulin like growth factor 1 S homeolog): implicated via orthology, IEA based on IGF1 (Hsa)
- faslg.S (Fas ligand S homeolog): marker via orthology, IEA based on FASLG (Hsa)
- casp9.S (caspase 9 S homeolog): marker via orthology, IEA based on CASP9 (Hsa)
- htt.S (huntingtin S homeolog): implicated via orthology, IEA based on HTT (Hsa)
- il6r.S (interleukin 6 receptor S homeolog): implicated via orthology, IEA based on IL6R (Hsa)
- bdnf.S (brain-derived neurotrophic factor S homeolog): marker via orthology, IEA based on BDNF (Hsa)
- setdb1.S (SET domain bifurcated 1 S homeolog): marker via orthology, IEA based on SETDB1 (Hsa)
- syne3.L (spectrin repeat containing, nuclear envelope family member 3 L homeolog): marker via orthology, IEA based on SYNE3 (Hsa)
- agtr1.S (angiotensin II receptor type 1 S homeolog): marker via orthology, IEA based on AGTR1 (Hsa)
- bche.L (butyrylcholinesterase L homeolog): marker via orthology, IEA based on BCHE (Hsa)
- crebbp.L (CREB binding protein L homeolog): marker via orthology, IEA based on CREBBP (Hsa)
- git1.L (G protein-coupled receptor kinase interacting ArfGAP 1 L homeolog): marker via orthology, IEA based on GIT1 (Hsa)
- abat.L (4-aminobutyrate aminotransferase L homeolog): implicated via orthology, IEA based on ABAT (Hsa)
- casp3.2.S (caspase 3, gene 2 S homeolog): marker via orthology, IEA based on CASP3 (Hsa)
- ppp1r9a.L (protein phosphatase 1 regulatory subunit 9A L homeolog): marker via orthology, IEA based on PPP1R9A (Hsa)
- faslg.L (Fas ligand L homeolog): marker via orthology, IEA based on FASLG (Hsa)
- ucp2.S (uncoupling protein 2 (mitochondrial, proton carrier) S homeolog): marker via orthology, IEA based on UCP2 (Hsa)
- glul.L (glutamate-ammonia ligase L homeolog): implicated via orthology, IEA based on GLUL (Hsa)
- f2.S (coagulation factor II, thrombin S homeolog): marker via orthology, IEA based on F2 (Hsa)
- optn.S (optineurin S homeolog): marker via orthology, IEA based on OPTN (Hsa)
- bdnf.L (brain-derived neurotrophic factor L homeolog): marker via orthology, IEA based on BDNF (Hsa)
- dnajb1.L (DnaJ heat shock protein family (Hsp40) member B1 L homeolog): implicated via orthology, IEA based on DNAJB1 (Hsa)
- e2f1.S (E2F transcription factor 1 S homeolog): marker via orthology, IEA based on E2F1 (Hsa)
- hsf1.L (heat shock transcription factor 1 L homeolog): implicated via orthology, IEA based on HSF1 (Hsa)
- sirt1.S (sirtuin 1 S homeolog): marker via orthology, IEA based on SIRT1 (Hsa)
- npy2rl.S (neuropeptide Y receptor Y2 like S homeolog): implicated via orthology, IEA based on NPY2R (Hsa)
- srsf6.S (serine/arginine-rich splicing factor 6 S homeolog): marker via orthology, IEA based on SRSF6 (Hsa)
- ncor1.S (nuclear receptor corepressor 1 S homeolog): marker via orthology, IEA based on NCOR1 (Hsa)
- hsf1.S (heat shock transcription factor 1 S homeolog): implicated via orthology, IEA based on HSF1 (Hsa)
- ache.S (acetylcholinesterase (Cartwright blood group) S homeolog): marker via orthology, IEA based on ACHE (Hsa)
- optn.L (optineurin L homeolog): marker via orthology, IEA based on OPTN (Hsa)
- foxp1.S (forkhead box P1 S homeolog): marker via orthology, IEA based on FOXP1 (Hsa)
- slc1a2.L (solute carrier family 1 member 2 L homeolog): marker via orthology, IEA based on SLC1A2 (Hsa)
- casp8.L (caspase 8 L homeolog): marker via orthology, IEA based on CASP8 (Hsa)
- gpx1.S (glutathione peroxidase 1 S homeolog): marker via orthology, IEA based on GPX1 (Hsa)
- slc18a3.L (solute carrier family 18 (vesicular acetylcholine transporter), member 3 L homeolog): marker via orthology, IEA based on SLC18A3 (Hsa)
- grik2.S (glutamate receptor, ionotropic, kainate 2 S homeolog): implicated via orthology, IEA based on GRIK2 (Hsa)
- kdm5c.S (lysine demethylase 5C S homeolog): marker via orthology, IEA based on KDM5C (Hsa)
- cntf.L (ciliary neurotrophic factor L homeolog): implicated via orthology, IEA based on CNTF (Hsa)
- ppargc1a.L (PPARG coactivator 1 alpha L homeolog): marker via orthology, IEA based on PPARGC1A (Hsa) | implicated via orthology, IEA based on PPARGC1A (Hsa)
- npy2r.L (neuropeptide Y receptor Y2 L homeolog): implicated via orthology, IEA based on NPY2R (Hsa)
- foxp1.L (forkhead box P1 L homeolog): marker via orthology, IEA based on FOXP1 (Hsa)
- e2f1.L (E2F transcription factor 1 L homeolog): marker via orthology, IEA based on E2F1 (Hsa)
- atf2.L (activating transcription factor 2 L homeolog): marker via orthology, IEA based on ATF2 (Hsa)
- srsf6.L (serine/arginine-rich splicing factor 6 L homeolog): marker via orthology, IEA based on SRSF6 (Hsa)
- il6.S (interleukin 6 S homeolog): implicated via orthology, IEA based on IL6 (Hsa)
- casp3.L (caspase 3, gene 1 L homeolog): marker via orthology, IEA based on CASP3 (Hsa)
- atf2.S (activating transcription factor 2 S homeolog): marker via orthology, IEA based on ATF2 (Hsa)
- kdm5c.L (lysine demethylase 5C L homeolog): marker via orthology, IEA based on KDM5C (Hsa)
- eif2ak2.L (eukaryotic translation initiation factor 2 alpha kinase 2 L homeolog): implicated via orthology, IEA based on EIF2AK2 (Hsa)
- crebbp.S (CREB binding protein S homeolog): marker via orthology, IEA based on CREBBP (Hsa)
- grin2a.L (glutamate receptor, ionotropic, N-methyl D-aspartate 2A L homeolog): implicated via orthology, IEA based on GRIN2A (Hsa)
- htt.L (huntingtin L homeolog): implicated via orthology, IEA based on HTT (Hsa)
- hap1.L (huntingtin-associated protein 1 L homeolog): implicated via orthology, IEA based on HAP1 (Hsa)
- hnmt.S (histamine N-methyltransferase S homeolog): marker via orthology, IEA based on HNMT (Hsa)
- tfam.S (transcription factor A, mitochondrial S homeolog): implicated via orthology, IEA based on TFAM (Hsa)
- grik2.L (glutamate receptor, ionotropic, kainate 2 L homeolog): implicated via orthology, IEA based on GRIK2 (Hsa)
- hap1.S (huntingtin-associated protein 1 S homeolog): implicated via orthology, IEA based on HAP1 (Hsa)
- cycs.S (cytochrome c, somatic S homeolog): marker via orthology, IEA based on CYCS (Hsa)
- igf1.L (insulin like growth factor 1 L homeolog): implicated via orthology, IEA based on IGF1 (Hsa)
- sin3a.L (SIN3 transcription regulator family member A L homeolog): marker via orthology, IEA based on SIN3A (Hsa)
- slc1a2.S (solute carrier family 1 member 2 S homeolog): marker via orthology, IEA based on SLC1A2 (Hsa)
- il6.L (interleukin 6 L homeolog): implicated via orthology, IEA based on IL6 (Hsa)
- ucp2.L (uncoupling protein 2 (mitochondrial, proton carrier) L homeolog): marker via orthology, IEA based on UCP2 (Hsa)
- casp3.2.L (caspase 3, gene 2 L homeolog): marker via orthology, IEA based on CASP3 (Hsa)
- hpca.S (hippocalcin S homeolog): marker via orthology, IEA based on HPCA (Hsa)
- agtr1.L (angiotensin II receptor type 1 L homeolog): marker via orthology, IEA based on AGTR1 (Hsa)
- npy2r.S (neuropeptide Y receptor Y2 S homeolog): implicated via orthology, IEA based on NPY2R (Hsa)
- cycs.L (cytochrome c, somatic L homeolog): marker via orthology, IEA based on CYCS (Hsa)
- npy.L (neuropeptide Y L homeolog): implicated via orthology, IEA based on NPY (Hsa)
- ctsh.L (cathepsin H L homeolog): marker via orthology, IEA based on CTSH (Hsa)
- parp1.L (poly(ADP-ribose) polymerase 1 L homeolog): marker via orthology, IEA based on PARP1 (Hsa)
- nrf1.L (nuclear respiratory factor 1 L homeolog): implicated via orthology, IEA based on NRF1 (Hsa)
- gpx1.L (glutathione peroxidase 1 L homeolog): marker via orthology, IEA based on GPX1 (Hsa)
- apoa4.S (apolipoprotein A4 S homeolog): marker via orthology, IEA based on APOA4 (Hsa)
- bchel.L (butyrylcholinesterase like L homeolog): marker via orthology, IEA based on BCHE (Hsa)
- abat.S (4-aminobutyrate aminotransferase S homeolog): implicated via orthology, IEA based on ABAT (Hsa)
- nog.S (noggin S homeolog): implicated via orthology, IEA based on NOG (Hsa)
- npy.S (neuropeptide Y S homeolog): implicated via orthology, IEA based on NPY (Hsa)
- bche.S (butyrylcholinesterase S homeolog): marker via orthology, IEA based on BCHE (Hsa)
- ache.L (acetylcholinesterase (Cartwright blood group) L homeolog): marker via orthology, IEA based on ACHE (Hsa)
- gja1.S (gap junction protein alpha 1 S homeolog): marker via orthology, IEA based on GJA1 (Hsa)
- gja1.L (gap junction protein alpha 1 L homeolog): marker via orthology, IEA based on GJA1 (Hsa)
- fas.S (Fas cell surface death receptor S homeolog): marker via orthology, IEA based on FAS (Hsa)
- nog.L (noggin L homeolog): implicated via orthology, IEA based on NOG (Hsa)
- il6r.L (interleukin 6 receptor L homeolog): implicated via orthology, IEA based on IL6R (Hsa)
- timp2.S (TIMP metallopeptidase inhibitor 2 S homeolog): marker via orthology, IEA based on TIMP2 (Hsa)
- elk1.L (ELK1, member of ETS oncogene family L homeolog): marker via orthology, IEA based on ELK1 (Hsa)
- glul.S (glutamate-ammonia ligase S homeolog): implicated via orthology, IEA based on GLUL (Hsa)
- tbp.S (TATA-box binding protein S homeolog): marker via orthology, IEA based on TBP (Hsa)
- hpca.L (hippocalcin L homeolog): marker via orthology, IEA based on HPCA (Hsa)
- grin2a.S (glutamate receptor, ionotropic, N-methyl D-aspartate 2A S homeolog): implicated via orthology, IEA based on GRIN2A (Hsa)
- apoa4.L (apolipoprotein A4 L homeolog): marker via orthology, IEA based on APOA4 (Hsa)
- map2.L (microtubule associated protein 2 L homeolog): marker via orthology, IEA based on MAP2 (Hsa)
- sirt1.L (sirtuin 1 L homeolog): marker via orthology, IEA based on SIRT1 (Hsa)

Further genes annotated to more specific terms (2):
prnp.L, prnp.S

Disease: Huntington's disease
A neurodegenerative disease that has material basis in autosomal dominant inheritance and is characterized by unwanted choreatic movements, behavioral and psychiatric disturbances and dementia and has material basis in expansion of CAG triplet repeats (glutamine) resulting in neuron degeneration affecting muscle coordination, cognitive abilities.
Identifier: DOID:12858
Synonyms: HD; Huntington's chorea; Huntington chorea; Huntington Chronic Progressive Hereditary Chorea; Huntington disease; juvenile Huntington disease
Parent terms: is a choreatic disease; is a dementia; is a cognitive disorder; is a basal ganglia disease; is a Nervous System Heredodegenerative Disorders
Child terms with annotated genes: Huntington's disease-like 1 (2)
